Cucurbita pepo: curated Gene Ontology annotations
Source: UniProt-GOA
Evidence codes: IDA direct assay

cucurbitadienol synthase activity (molecular function, GO:0034076)
- CPQ (Cucurbitadienol synthase): enables, IDA

cycloartenol synthase activity (molecular function, GO:0016871)
- CPX (Cycloartenol synthase): enables, IDA
